Disease: spermatogenic failure 68
Species: Homo sapiens
Database: Alliance of Genome Resources disease annotations
Description: A spermatogenic failure characterized by partial globozoospermia that has material basis in homozygous mutation in the C2CD6 gene on chromosome 2q33.1.
Identifier: DOID:0070567
Synonyms: SPGF68
Parent terms: is a autosomal recessive disease; is a spermatogenic failure
Evidence codes: IAGP association of genotype and phenotype

Associated genes (1):
- CATSPERT (catsper channel auxiliary subunit tau): implicated, IAGP
